negative regulation of flagellated sperm motility
Canis lupus familiaris, Gene Ontology annotations

Any process that stops, prevents or reduces the frequency, rate or extent of flagellated sperm motility.

Identifier: GO:1901318
Parent terms: is a negative regulation of cilium movement; is a regulation of flagellated sperm motility; is a negative regulation of cilium-dependent cell motility; is a negative regulation of reproductive process
Regulates: negatively regulates flagellated sperm motility
Aspect: biological process
Evidence codes: IBA biological aspect of ancestor

Genes annotated directly (1):
- LOC119865675 (WAP four-disulfide core domain protein 6A-like): involved in, IBA
